# AIYL

Organism: Caenorhabditis elegans
Source: WormBase anatomy annotations

Amphid interneuron

Genes expressed here (84):
- abi-1 (SH3 domain-containing protein): WBPaper00032514
- acc-2 (Acetylcholine-gated chloride channel subunit acc-2): uncertain, WBPaper00060815
- acr-14 (AcetylCholine Receptor): WBPaper00025141; WBPaper00030839
- aex-2 (G-protein coupled receptor aex-2): WBPaper00064204
- aho-3 (Alpha/beta hydrolase domain-containing protein aho-3): WBPaper00024232; WBPaper00040997
- alr-1 (Homeobox ARX homolog alr-1): WBPaper00060123 | enriched, WBPaper00061340; WBPaper00065841
- atg-2 (Autophagy-related protein 2): WBPaper00049794
- atg-9 (Autophagy-related protein 9): WBPaper00049794
- bicd-1 (Protein bicaudal D homolog): uncertain, WBPaper00044287
- bus-18 (Lysophosphatidylinositol acyltransferase 10): WBPaper00036723 | enriched, WBPaper00061340; WBPaper00065841
- cam-1 (Tyrosine-protein kinase receptor cam-1): WBPaper00003851
- cdc-42 (Cell division control protein 42 homolog): WBPaper00059357
- ceh-10 (Homeobox protein ceh-10): WBPaper00002186; WBPaper00033076; WBPaper00060123 | enriched, WBPaper00061340; WBPaper00065841
- ceh-23 (Homeobox protein ceh-23): WBPaper00024232; WBPaper00060123 | enriched, WBPaper00065841
- cfz-2 (Frizzled-2): WBPaper00054820
- cho-1 (High-affinity choline transporter 1): WBPaper00049020; WBPaper00060815 | enriched, WBPaper00061340
- cnb-1 (EF-hand domain-containing protein;Protein phosphatase 2B regulatory subunit cnb-1): WBPaper00005148
- coel-1 (Tubulin-specific chaperone cofactor E-like protein): WBPaper00044287 | enriched, WBPaper00061340
- daf-16 (Forkhead box protein O): WBPaper00040402
- del-4 (Amiloride-sensitive sodium channel): WBPaper00053550
- dkf-2 (Serine/threonine-protein kinase dkf-2): WBPaper00035080 | enriched, WBPaper00061340
- dmsr-1 (G-protein coupled receptor dmsr-1): WBPaper00050831 | enriched, WBPaper00061340
- dop-5 (G-protein coupled receptors family 1 profile domain-containing protein): WBPaper00050525
- efn-2 (Ephrin RBD domain-containing protein): WBPaper00044067 | enriched, WBPaper00061340; WBPaper00065841
- exc-7 (RRM domain-containing protein): WBPaper00058767 | enriched, WBPaper00061340
- F54E4.4 (ShKT domain-containing protein): WBPaper00024232 | enriched, WBPaper00061340; WBPaper00065841
- fax-1 (Nuclear hormone receptor family member fax-1): WBPaper00026828 | enriched, WBPaper00061340
- flp-1 (SQPNFLRF-amide): WBPaper00024197
- flp-14 (KHEYLRF-amide 4): uncertain, WBPaper00050496
- flp-18 (SVPGVLRF-amide 3): WBPaper00006174; WBPaper00024197; WBPaper00060815; 1 more | enriched, WBPaper00061340; WBPaper00065841
- frpr-18 (FMRFamide peptide receptor frpr-18): WBPaper00050063 | enriched, WBPaper00061340; WBPaper00065841
- frpr-3 (G-protein coupled receptors family 1 profile domain-containing protein): WBPaper00055102
- gakh-1 (Protein kinase domain-containing protein): enriched, WBPaper00061340 | uncertain, WBPaper00053550
- gcy-1 (Receptor-type guanylate cyclase gcy-1): WBPaper00027174
- glc-3 (Ig-like domain-containing protein): WBPaper00024232; WBPaper00060815; WBPaper00060850 | enriched, WBPaper00061340; WBPaper00065841
- glc-4 (Glutamate-gated ChLoride channel): WBPaper00060850
- grk-2 (G protein-coupled receptor kinase 2): WBPaper00053144
- hen-1 (HEsitatioN behavior): WBPaper00005300 | enriched, WBPaper00065841
- hlh-16 (BHLH domain-containing protein): WBPaper00039859
- inx-1 (Innexin): WBPaper00034741
- inx-18 (Innexin): WBPaper00024232 | enriched, WBPaper00065841
- inx-19 (Innexin-19): WBPaper00029404; WBPaper00041675 | enriched, WBPaper00061340
- inx-7 (Innexin;Innexin-7): WBPaper00034741
- kal-1 (WAP-type 'four-disulfide core): WBPaper00004727; WBPaper00005236
- kin-29 (Serine/threonine-protein kinase kin-29): WBPaper00005098
- lgc-35 (Gamma-aminobutyric acid receptor subunit beta): WBPaper00046442
- lgc-38 (Gamma-aminobutyric acid receptor subunit beta): WBPaper00050266; WBPaper00024232 | enriched, WBPaper00061340
- lgc-46 (putative ligand-gated ion channel 46): WBPaper00024232 | enriched, WBPaper00061340; WBPaper00065841
- lin-11 (Protein lin-11): WBPaper00006034
- lin-39 (Homeobox protein lin-39): WBPaper00060123; WBPaper00062521
- lin-41 (Protein lin-41): WBPaper00061922
- mgl-1 (G-protein coupled receptors family 3 profile domain-containing protein;putative metabotropic glutamate receptor mgl-1): WBPaper00024232; WBPaper00052914 | enriched, WBPaper00061340; WBPaper00065841
- mig-10 (Abnormal cell migration protein 10): WBPaper00041162; WBPaper00041797
- mig-32 (Polycomb group RING finger protein 3 homolog mig-32): WBPaper00064056
- mod-1 (Serotonin-gated chloride channel mod-1): WBPaper00024232; WBPaper00032881; WBPaper00040967 | enriched, WBPaper00061340; WBPaper00065841
- ncr-1 (NPC intracellular cholesterol transporter 1 homolog 1): uncertain, WBPaper00024550
- ncs-1 (Neuronal calcium sensor 1): WBPaper00004666; WBPaper00050713
- ncx-1 (Calx-beta domain-containing protein): WBPaper00043925
- ngn-1 (Helix-loop-helix protein ngn-1): WBPaper00062169
- nlg-1 (Carboxylesterase type B domain-containing protein;Neuroligin-1): WBPaper00035615; WBPaper00038444; WBPaper00055922 | enriched, WBPaper00065841
- nlp-15 (Neuropeptide-Like Protein): WBPaper00024232 | enriched, WBPaper00061340; WBPaper00065841
- nlp-58 (Neuropeptide-Like Protein): WBPaper00061368
- npr-11 (Putative neuropeptide Y receptor 11): WBPaper00036088 | enriched, WBPaper00061340; WBPaper00065841
- npr-14 (G-protein coupled receptors family 1 profile domain-containing protein): WBPaper00024232 | enriched, WBPaper00061340; WBPaper00065841
- npr-35 (G-protein coupled receptors family 1 profile domain-containing protein): WBPaper00024232 | enriched, WBPaper00061340; WBPaper00065841
- nssp-64 (neuronal small secreted protein): WBPaper00024232 | enriched, WBPaper00061340; WBPaper00065841
- octr-1 (G-protein coupled receptors family 1 profile domain-containing protein): WBPaper00031303
- pes-7 (Calponin-homology (CH) domain-containing protein): WBPaper00059357
- pkc-1 (Protein kinase C;Protein kinase C-like 1B): WBPaper00025220 | enriched, WBPaper00061340
- ser-2 (G-protein coupled receptors family 1 profile domain-containing protein;Tyramine receptor Ser-2): WBPaper00004727; WBPaper00006180; WBPaper00024620; 1 more | enriched, WBPaper00061340; WBPaper00065841
- skn-1 (BZIP domain-containing protein;Protein skinhead-1): WBPaper00051176
- spat-3 (E3 ubiquitin-protein ligase RING2 homolog spat-3): WBPaper00064056
- sra-11 (Serpentine receptor class alpha-11): WBPaper00002314; WBPaper00004727; WBPaper00024232; 2 more | enriched, WBPaper00061340; WBPaper00065841
- sri-1 (Serpentine Receptor, class H): WBPaper00053510; WBPaper00060815
- tax-6 (Serine/threonine-protein phosphatase 2B catalytic subunit): WBPaper00005148
- top-1 (DNA topoisomerase 1): WBPaper00040927
- trx-2 (Thioredoxin;putative thioredoxin-2): WBPaper00040582 | enriched, WBPaper00061340
- ttx-3 (LIM/homeobox protein ttx-3): WBPaper00033076; WBPaper00040986; WBPaper00002876; 5 more | enriched, WBPaper00061340; WBPaper00065841
- unc-17 (Vesicular acetylcholine transporter unc-17): WBPaper00049020; WBPaper00060815 | enriched, WBPaper00061340
- unc-47 (Vesicular GABA transporter): WBPaper00050266
- unc-9 (Innexin;Innexin unc-9): WBPaper00034741
- vab-2 (Ephrin RBD domain-containing protein): WBPaper00044067
- wrk-1 (Ig-like domain-containing protein): WBPaper00027182; WBPaper00028566; WBPaper00033047
- ZK757.1 (uncharacterized protein): WBPaper00024232 | enriched, WBPaper00061340; WBPaper00065841

Genes expressed here: WBPaper00024232 (17):
- lat-1 (Latrophilin-like protein 1)
- R10H10.4 (DUF3149 domain-containing protein)
- B0207.7 (Protein kinase domain-containing protein)
- tex-2 (SMP-LTD domain-containing protein)
- snb-1 (Synaptobrevin-1)
- tpst-1 (Protein-tyrosine sulfotransferase A)
- jnk-1 (Stress-activated protein kinase jnk-1)
- F16C3.1 (G-protein coupled receptors family 1 profile domain-containing protein)
- pll-1 (Phosphoinositide phospholipase C)
- ldb-1 (LIM domain-binding protein 1;LIM interaction domain-containing protein)
- des-2 (Acetylcholine receptor DES-2-like protein;Acetylcholine receptor subunit alpha-type des-2)
- chts-1 (EGF-like domain-containing protein;Peritrophic membrane chitin binding protein)
- lgc-27 (Neurotransmitter-gated ion-channel ligand-binding domain-containing protein)
- ckr-2 (G-protein coupled receptors family 1 profile domain-containing protein)
- drn-1 (GTP-binding protein drn-1)
- lin-14 (Protein lin-14)
- nhx-1 (Sodium/hydrogen exchanger)

Genes expressed here: WBPaper00024232 | enriched, WBPaper00061340 (6):
C16B8.4, gar-2, siah-1, T19C4.5, txt-19, Y40C5A.4

Genes expressed here: WBPaper00053510 (5):
- sri-12 (G protein-coupled receptor)
- srab-3 (Serpentine Receptor, class AB (class A-like))
- srx-14 (7TM GPCR serpentine receptor class x (Srx) domain-containing protein)
- sri-36 (Serpentine Receptor, class I)
- str-102 (Serpentine receptor class r-10)

Genes expressed here: WBPaper00060123 (15):
ceh-100, ceh-21, ceh-30, ceh-38, ceh-39, ceh-41, ceh-44, ceh-48, ceh-58, ceh-74, ceh-82, ceh-88, ceh-89, zag-1, zfh-2

Genes expressed here: WBPaper00060815 (4):
dop-2, dop-6, glr-4, ocr-2

Genes expressed here: enriched, WBPaper00061340 (199):
abch-1, abcx-1, abts-1, acc-4, acp-1, acr-12, ador-1, aex-6, AH9.1, AH9.6, atln-2, B0457.6, bli-2, C01G5.25, C04C3.6, C07A9.9, C08G9.1, C15H9.2, C17H12.10, C24A8.5, C25B8.8, C26D10.6, C29F7.3, C31H1.1, C34D1.4,
C50D2.2, C54G7.1, cab-1, cah-1, cah-2, cah-6, cal-4, casy-1, ccdc-149, cdh-9, cdr-4, ceh-62, cha-1, cla-1, cmd-1, cpx-1, ctbp-1, cutl-7, cysl-1, del-3, dgk-3, dmd-10, efn-4, egl-13, egl-21,
egl-4, eva-1, F08F3.1, F10E7.9, F13D12.8, F13H10.5, F14B6.2, F14H3.3, F18E9.1, F20D6.8, F22B5.4, F22B5.5, F25E5.16, F26G1.15, F29A7.4, F32A7.8, F35D2.3, F35H12.1, F44F4.15, F45D3.2, F54E4.3, F56F10.2, F58F12.3, far-1, fbxa-76,
fbxc-21, fipr-6, flp-9, fmil-1, fox-1, frm-8, gcy-6, glb-18, gly-20, gnrr-2, gogo-1, gpb-1, gpr-158, gtnt-12, gtnt-52, H01G02.3, H10D18.1, H35B03.1, his-37, his-41, hosl-1, hsp-16.41, ida-1, idpp-6, ipgm-1,
irk-1, ivns-1, jkk-1, K02F2.5, K08E7.6, K10C8.4, kin-1, lgc-43, lin-24, lntl-1, lron-3, M03C11.1, maf-1, marc-4, mec-2, mek-1, mfsd-6, nca-2, nep-26, nhr-105, nlf-1, npr-23, npr-3, nrsn-1, nssp-24,
nssp-51, paf-2, pcbd-1, pde-3, pgal-1, pghm-1, ptb-1, ptp-5.1, R07A4.2, R07E4.1, R08D7.5, R12B2.3, R12B2.8, R13H4.5, R74.8, rab-3, rbf-1, rcan-1, rgs-6, ric-4, rimb-1, rskn-2, sbt-1, shw-3, sipa-1,
slc-17.1, slo-2, snt-1, snt-5, sprr-3, srh-146, srh-184, srh-287, str-211, syd-1, T06F4.1, T10B10.4, T10B5.4, T14G11.1, T22B7.7, T27E4.1, T28D6.5, tbc-18, ten-1, tent-5, tmem-132, tpan-1, trk-1, twk-40, ule-2,
unc-104, unc-108, unc-13, unc-36, unc-38, unc-41, unc-43, W05H12.1, Y106G6G.2, Y54E10BL.3, Y57G11C.22, Y57G11C.46, Y57G11C.51, Y73F8A.5, Y75B12B.1, Y97E10C.1, ykt-6, ZC487.1, ZC581.2, ZC581.3, zig-8, ZK418.11, ZK54.3, ZK973.9

Genes expressed here: enriched, WBPaper00061340; WBPaper00065841 (62):
- frpr-6 (G-protein coupled receptors family 1 profile domain-containing protein)
- frpr-10 (G-protein coupled receptors family 1 profile domain-containing protein)
- K06H7.8 (Putative serine/threonine-protein kinase K06H7.1)
- egl-3 (Neuroendocrine convertase 2)
- gnrr-4 (G-protein coupled receptors family 1 profile domain-containing protein)
- lgc-31 (Neur_chan_memb domain-containing protein;Neurotransmitter-gated ion-channel transmembrane domain-containing protein)
- frpr-13 (G-protein coupled receptors family 1 profile domain-containing protein)
- DH11.5 (C2 domain-containing protein)
- nssp-32 (Neuropeptide-Like Protein)
- C39B10.1 (G-protein coupled receptors family 1 profile domain-containing protein)
- C14A11.5 (Death domain-containing protein)
- pdf-1 (Pigment dispersing factor homolog pdf-1)
- F57H12.5 (Tyrosine-protein phosphatase domain-containing protein)
- R13H4.7 (G_PROTEIN_RECEP_F1_2 domain-containing protein)
- F54B3.4 (Neuropeptide-Like Protein)
- ppm-1.H (PPM-type phosphatase domain-containing protein)
- gnrr-7 (G-protein coupled receptors family 1 profile domain-containing protein)
- nssp-20 (Activin_recp domain-containing protein)
- C37C3.11 (DUF2975 domain-containing protein)
- sprr-1 (G-protein coupled receptors family 1 profile domain-containing protein)
- nlp-14 (Neuropeptide-Like Protein)
- Y52B11A.4 (GTP-binding protein GEM)
- nlp-50 (Neuropeptide-Like Protein)
- exc-1 (IRG-type G domain-containing protein)
- W02H3.3 (DUF148 domain-containing protein)
- R05G6.1 (Phospholipid scramblase)
- irld-13 (pseudo)
- frpr-12 (G-protein coupled receptors family 1 profile domain-containing protein)
- F46C5.2 (uncharacterized protein)
- C30F12.3 (Conserved plasma membrane protein)
- F35H12.6 (Movement protein)
- nssp-75 (Protein sleepless)
- pdf-2 (Pigment dispersing factor homolog pdf-2)
- rgs-2 (RGS domain-containing protein;Regulator of G-protein signaling rgs-2)
- srt-53 (Serpentine Receptor, class T)
- ZK1320.5 (uncharacterized protein)
- gpx-7 (Glutathione peroxidase)
- T22F3.11 (Major facilitator superfamily (MFS) profile domain-containing protein)
- R08F11.1 (Glycosyl-hydrolase family 116 catalytic region domain-containing protein;Non-lysosomal glucosylceramidase)
- nlp-99 (Neuropeptide-Like Protein)
- ztf-1 (Heterogeneous nuclear ribonucleoprotein C homolog)
- nssp-16 (Neuropeptide-Like Protein)
- T01G1.2 (uncharacterized protein)
- sre-14 (Serpentine Receptor, class E (Epsilon))
- npr-16 (G-protein coupled receptors family 1 profile domain-containing protein)
- F40A3.7 (G-protein coupled receptors family 1 profile domain-containing protein)
- C02B8.3 (DUF5354 domain-containing protein)
- H23L24.1 (Phosphatidylinositol-glycan biosynthesis class X protein)
- glb-32 (Globin domain-containing protein)
- R13H7.2 (G-protein coupled receptors family 1 profile domain-containing protein)
- glam-3 (GLia Associated Membrane protein)
- nssp-23 (uncharacterized protein)
- K10C9.1 (Neuropeptide-Like Protein)
- arrd-15 (Arrestin C-terminal-like domain-containing protein;Arrestin domain-containing protein 15)
- glb-4 (GLOBIN domain-containing protein)
- nlp-55 (Neuropeptide-Like Protein)
- nssp-48 (Neuropeptide-Like Protein)
- F39H12.3 (RIIa domain-containing protein)
- nssp-53 (Neuropeptide-Like Protein)
- nssp-80 (Neuropeptide-Like Protein)
- K06H7.1 (uncharacterized protein)
- flp-21 (GLGPRPLRF-amide)

Genes expressed here: enriched, WBPaper00065841 (114):
sulp-3, F22F7.7, tag-278, clec-262, ins-25, F54B3.2, B0198.2, dmsr-8, snt-7, srz-24, T14G8.4, ser-4, str-255, kmo-2, acbp-7, ppcd-1, ZC266.1, flp-2, F59B8.1, srbc-19, mgl-2, Y22D7AR.12, ins-1, fbxb-67, linc-79,
F46A8.11, srsx-20, acsd-1, F36H9.7, F46A8.1, E01G4.7, B0034.5, ptr-10, skr-21, gcy-29, sri-2, ctsa-4.2, T05C1.2, srsx-17, nlp-53, T21C9.11, suro-1, hsp-16.21, F46A8.9, odr-2, T25B9.3, B0207.10, spe-15, H14E04.3, AH9.4,
nanp-1, Y43F8C.11, F26F12.5, frpr-11, tba-9, srd-49, slcr-46.1, oac-24, tyra-3, mtcl-1, C10A4.3, npr-4, bra-1, F46A8.13, T22F3.10, T19D7.5, R05A10.1, sto-2, C02D4.12, sre-6, npr-33, F29G6.1, ugt-57, try-16, pamn-1,
nhr-6, nlp-41, R03D7.15, ZK863.1, Y9C9A.16, glb-13, F22H10.6, srd-51, daf-38, pgp-12, C35D10.12, tsp-20, F26F12.8, tmem-189, glb-29, W02H3.2, bus-1, nssp-35, nep-1, tyra-2, C50E3.6, anr-4, gcy-33, F10G2.2, F13B12.2,
glb-6, Y77E11A.16, gnrr-5, clec-261, nssp-18, ins-29, C49C8.6, nhr-27, F41E7.6, Y57E12AR.1, T05A8.8, nlp-61, M05D6.1, M04B2.7

Identifier: WBbt:0003963
Parent terms: is a AIY; is a head neuron; is a embryonic cell; part of ventral ganglion (post)
